Organism: Xenopus laevis
Source: Gene Ontology annotations
Aspect: biological process
Evidence codes: IEA electronic annotation

Genes annotated directly: acts upstream of or within, IEA (5):
- d2hgdh.S (D-2-hydroxyglutarate dehydrogenase S homeolog)
- mdh1.S
- mdh1b.L
- mdh2.L
- mdh2.S

GO term: malate metabolic process
The chemical reactions and pathways involving malate, the anion of hydroxybutanedioic acid, a chiral hydroxydicarboxylic acid. The (+) enantiomer is an important intermediate in metabolism as a component of both the TCA cycle and the glyoxylate cycle.
Identifier: GO:0006108
Synonyms: malate metabolism
Parent terms: is a dicarboxylic acid metabolic process
